Organism: Homo sapiens
Source: Enrichr library Virus-Host PPI P-HIPSTer 2020
Set type: human proteins that interact, or are predicted to interact, with a virus or viral protein
Resource: http://phipster.org/

Genes (20):
- ATM (ATM serine/threonine kinase)
- EGFR (epidermal growth factor receptor)
- GRB2 (growth factor receptor bound protein 2)
- NMT1 (N-myristoyltransferase 1)
- PFAS (phosphoribosylformylglycinamidine synthase)
- RAD23B (RAD23 nucleotide excision repair protein B)
- SFN (stratifin)
- SQSTM1 (sequestosome 1)
- SRC (SRC proto-oncogene, non-receptor tyrosine kinase)
- STAT1 (signal transducer and activator of transcription 1)
- STAT3 (signal transducer and activator of transcription 3)
- UBC (ubiquitin C)
- UBD (ubiquitin like modifier D)
- VCAM1 (vascular cell adhesion molecule 1)
- YWHAB (tyrosine 3-monooxygenase/tryptophan 5-monooxygenase activation protein beta)
- YWHAE (tyrosine 3-monooxygenase/tryptophan 5-monooxygenase activation protein epsilon)
- YWHAG (tyrosine 3-monooxygenase/tryptophan 5-monooxygenase activation protein gamma)
- YWHAH (tyrosine 3-monooxygenase/tryptophan 5-monooxygenase activation protein eta)
- YWHAQ (tyrosine 3-monooxygenase/tryptophan 5-monooxygenase activation protein theta)
- YWHAZ (tyrosine 3-monooxygenase/tryptophan 5-monooxygenase activation protein zeta)

Gene set: Coxsackievirus A1 VP4
